# Tatton-Brown-Rahman syndrome

Organism: Danio rerio
Source: Alliance of Genome Resources disease annotations
Evidence codes: IEA electronic annotation

A syndromic intellectual disability characterized by tall stature, a distinctive facial appearance, and impaired intellectual development that has material basis in heterozygous mutation in the DNMT3A gene on chromosome 2p23.3.

Associated genes (2):
- dnmt3aa (DNA methyltransferase 3 alpha a): implicated via orthology, IEA based on DNMT3A (Hsa), Dnmt3a (Mmu)
- dnmt3ab (DNA methyltransferase 3 alpha b): implicated via orthology, IEA based on DNMT3A (Hsa), Dnmt3a (Mmu)

Identifier: DOID:0112339
Synonyms: DNMT3A overgrowth syndrome; DOS; Tatton-Brown-Rahman overgrowth syndrome; TBRS
Parent terms: is a autosomal dominant disease; is a syndromic intellectual disability; is a syndrome; is a Gigantism; is a Growth Disorders
